antral ovarian follicle growth
Mus musculus, miEAA, miRPathDB GO Biological process mature

microRNAs (1):
mmu-miR-133b-3p
